Curated Gene Ontology annotations of one organism (part 1 of 2)
Evidence codes: IC inferred by curator; IDA direct assay; IEP expression pattern; IMP mutant phenotype; IPI physical interaction; ISS sequence or structural similarity; NAS non-traceable author statement; ND no data; TAS traceable author statement

Golgi membrane (cellular component, GO:0000139)
- wls (Protein wntless): located in, ISS

NMDA selective glutamate receptor complex (cellular component, GO:0017146)
- Nmdar1 (Glutamate [NMDA] receptor subunit 1): part of, ISS

Ndc80 complex (cellular component, GO:0031262)
- Spc25 (Kinetochore protein Spc25): part of, ISS

P granule (cellular component, GO:0043186)
- mael (Protein maelstrom): located in, ISS

PR-DUB complex (cellular component, GO:0035517)
- caly (Ubiquitin carboxyl-terminal hydrolase calypso): part of, ISS

PeBoW complex (cellular component, GO:0070545)
- GJ17641 (Ribosome biogenesis protein WDR12 homolog): part of, ISS

SAGA complex (cellular component, GO:0000124)
- Sgf11 (SAGA-associated factor 11 homolog): part of, ISS
- e(y)2 (Enhancer of yellow 2 transcription factor): part of, ISS

SMC loading complex (cellular component, GO:0032116)
- GJ10962 (MAU2 chromatid cohesion factor homolog): part of, ISS

X chromosome (cellular component, GO:0000805)
- msl-3 (Protein male-specific lethal-3): located in, ISS

cellular_component (cellular component, GO:0005575)
- GJ19543 (NAD(P)H-hydrate epimerase): is active in, ND
- GJ21397 (Protein crossbronx-like): is active in, ND
- nonA (Protein no-on-transient A): is active in, ND
- WDY (WD repeat-containing protein on Y chromosome): is active in, ND
- cue (Protein cueball): is active in, ND
- GJ19011 (NFU1 iron-sulfur cluster scaffold homolog, mitochondrial): is active in, ND
- GJ17503 (FHIP family protein GJ17503): is active in, ND
- GJ10153 (WD repeat-containing protein 55 homolog): is active in, ND
- cbx (Protein crossbronx): is active in, ND
- clu (Protein clueless): is active in, ND

centrosome (cellular component, GO:0005813)
- spas (Spastin): located in, ISS

chromatin (cellular component, GO:0000785)
- esc (Polycomb protein esc): located in, ISS
- GJ10962: located in, ISS
- caly: located in, ISS

chromosome (cellular component, GO:0005694)
- msl-3: located in, ISS
- Mat89Ba (Nucleolar protein 6): located in, ISS

condensed nuclear chromosome (cellular component, GO:0000794)
- Mat89Ba: located in, ISS

cytoplasm (cellular component, GO:0005737)
- thr (Protein three rows): located in, ISS
- IntS3 (Integrator complex subunit 3 homolog): located in, ISS
- Jupiter (Microtubule-associated protein Jupiter): located in, ISS
- EndoA (Endophilin-A): located in, ISS
- Cdc37 (Hsp90 co-chaperone Cdc37): located in, ISS PMID:8020093
- asun (Protein asunder): located in, ISS
- king-tubby (Protein king tubby): located in, ISS
- mael: located in, ISS
- hh (Protein hedgehog): located in, ISS
- Art4 (Histone-arginine methyltransferase CARMER): located in, ISS
- foxo (Forkhead box protein O): located in, ISS
- Dvir\dUTPase (dUTP diphosphatase): located in, IDA PMID:25283549
- wuho (tRNA (guanine-N(7)-)-methyltransferase non-catalytic subunit wuho): located in, ISS
- PrBP (Probable cGMP 3',5'-cyclic phosphodiesterase subunit delta): located in, ISS
- RpS21 (Small ribosomal subunit protein eS21): located in, ISS
- csw (Tyrosine-protein phosphatase corkscrew): located in, ISS

cytosol (cellular component, GO:0005829)
- Jupiter: located in, ISS
- GJ18095 (Cytoplasmic tRNA 2-thiolation protein 2): located in, ISS
- Uba4 (Adenylyltransferase and sulfurtransferase MOCS3): located in, ISS
- GJ21203 (Cytoplasmic tRNA 2-thiolation protein 1): located in, ISS
- Nubp1 (Cytosolic Fe-S cluster assembly factor Nubp1 homolog): located in, ISS
- Mocs2B (Molybdopterin synthase catalytic subunit): located in, ISS

endoplasmic reticulum membrane (cellular component, GO:0005789)
- Ddrgk1 (DDRGK domain-containing protein 1): located in, ISS
- cni (Protein cornichon): located in, ISS
- l(2)not (Dolichyl-P-Man:Man5GlcNAc2-PP-dolichol alpha-1,3-mannosyltransferase Alg3): located in, ISS
- wls: located in, ISS
- sws (Neuropathy target esterase sws): located in, ISS; is active in, ISS

endosome (cellular component, GO:0005768)
- hook (Protein hook): located in, ISS
- flower (Calcium channel flower): located in, ISS

endosome membrane (cellular component, GO:0010008)
- wls: located in, ISS

eukaryotic translation initiation factor 3 complex (cellular component, GO:0005852)
- eIF3d2 (Eukaryotic translation initiation factor 3 subunit D-2): part of, ISS
- eIF3b (Eukaryotic translation initiation factor 3 subunit B): part of, ISS
- eIF3a (Eukaryotic translation initiation factor 3 subunit A): part of, ISS
- eIF3d1 (Eukaryotic translation initiation factor 3 subunit D-1): part of, ISS

extracellular region (cellular component, GO:0005576)
- Crz (Pro-corazonin): located in, ISS
- Manf (Mesencephalic astrocyte-derived neurotrophic factor homolog): located in, ISS

female germ cell nucleus (cellular component, GO:0001674)
- wuho: located in, ISS

male germ cell nucleus (cellular component, GO:0001673)
- wuho: located in, ISS

mediator complex (cellular component, GO:0016592)
- ix (Mediator of RNA polymerase II transcription subunit 29): part of, ISS

membrane (cellular component, GO:0016020)
- iHog (Interference hedgehog): located in, ISS
- Ras85D (Ras-like protein 1): located in, ISS
- EndoA: located in, ISS
- fz (Frizzled): located in, NAS PMID:8770598
- Pde6 (cGMP-specific 3',5'-cyclic phosphodiesterase): located in, ISS
- GJ12914 (Protein adenylyltransferase Fic): located in, ISS

membrane raft (cellular component, GO:0045121)
- qvr (UPAR/Ly6 domain-containing protein qvr): located in, ISS

microtubule associated complex (cellular component, GO:0005875)
- Jupiter: part of, ISS

mitochondrial intermembrane space (cellular component, GO:0005758)
- HtrA2 (Serine protease HTRA2, mitochondrial): located in, ISS

mitochondrial membrane (cellular component, GO:0031966)
- HtrA2: located in, ISS

mitochondrial nucleoid (cellular component, GO:0042645)
- Dvir\GJ21636 (DNA 5'-3' helicase): located in, ISS

mitochondrial outer membrane (cellular component, GO:0005741)
- Pgam5 (Serine/threonine-protein phosphatase Pgam5, mitochondrial): located in, ISS

mitochondrion (cellular component, GO:0005739)
- GJ20144 (Succinate dehydrogenase assembly factor 2, mitochondrial): located in, ISS

molybdopterin synthase complex (cellular component, GO:1990140)
- Mocs2B: part of, ISS

muscle myosin complex (cellular component, GO:0005859)
- Mlc1 (Myosin alkali light chain 1): part of, ISS PMID:3106119

neuromuscular junction (cellular component, GO:0031594)
- Fsn (F-box/SPRY domain-containing protein 1): located in, ISS
- wls: located in, ISS

nuclear pore (cellular component, GO:0005643)
- e(y)2: part of, ISS

nucleolus (cellular component, GO:0005730)
- Usp36 (Ubiquitin carboxyl-terminal hydrolase 36): located in, ISS
- GJ14807 (Pescadillo homolog): located in, ISS

nucleoplasm (cellular component, GO:0005654)
- Ars2 (Serrate RNA effector molecule homolog): located in, ISS
- Eaf (Ell-associated factor Eaf): located in, ISS
- GJ10962: located in, ISS
- GJ14807: located in, ISS

nucleus (cellular component, GO:0005634)
- sina (E3 ubiquitin-protein ligase sina): located in, ISS PMID:1946441
- gl (Protein glass): located in, ISS PMID:7604032
- IntS3: located in, ISS
- Ddx1 (ATP-dependent RNA helicase Ddx1): located in, ISS
- Jupiter: located in, ISS
- Dvir\Ubx (Homeobox domain-containing protein): located in, ISS
- kay (Transcription factor kayak): located in, ISS
- lilli (AF4/FMR2 family member lilli): located in, ISS
- msl-3: located in, ISS
- asun: located in, ISS
- king-tubby: located in, ISS
- mael: located in, ISS
- Dvir\hiphop (Hiphop): located in, IDA PMID:21383184
- Dvir\GJ17518 (Mitogen-activated protein kinase): located in, IDA PMID:12963110
- hh: located in, ISS
- Spc25: located in, ISS
- twi (Protein twist): located in, ISS
- Art4: located in, ISS
- GJ17031 (Bifunctional lysine-specific demethylase and histidyl-hydroxylase NO66): located in, ISS
- foxo: located in, ISS
- Eaf: located in, ISS
- esc: located in, IDA PMID:8541211
- tim (Protein timeless): located in, ISS
- GJ16649 (Regulator of telomere elongation helicase 1 homolog): located in, ISS
- WRNexo (3'-5' exonuclease): located in, ISS
- okr (DNA repair and recombination protein RAD54-like): located in, ISS
- GJ10962: located in, ISS
- Tbp (TATA-box-binding protein): located in, ISS
- Dvir\dUTPase: located in, IDA PMID:25283549
- wuho: located in, ISS
- PrBP: located in, ISS
- ro (Homeobox protein rough): located in, ISS
- caly: located in, ISS
- ohgt (Protein cereblon): located in, ISS
- ATbp (AT-rich binding protein): located in, ISS

oligosaccharyltransferase complex (cellular component, GO:0008250)
- GJ18037 (Dolichyl-diphosphooligosaccharide--protein glycosyltransferase subunit 4): part of, ISS

perinuclear region of cytoplasm (cellular component, GO:0048471)
- mael: located in, ISS

plasma membrane (cellular component, GO:0005886)
- Tret1 (Facilitated trehalose transporter Tret1): located in, ISS
- qvr: located in, ISS
- Ras85D: located in, ISS
- Nmdar1: located in, ISS
- neur (Protein neuralized): located in, ISS PMID:8001814
- hh: located in, ISS
- Pde6: located in, ISS
- NAAT1 (Sodium-dependent nutrient amino acid transporter 1): located in, IC PMID:18718864
- Snmp1 (Sensory neuron membrane protein 1): located in, ISS
- wls: located in, ISS

postsynaptic density (cellular component, GO:0014069)
- Nmdar1: located in, ISS

postsynaptic membrane (cellular component, GO:0045211)
- Nmdar1: located in, ISS
- wls: located in, ISS

presynaptic membrane (cellular component, GO:0042734)
- flower: located in, ISS
- wls: located in, ISS

proteasome core complex, alpha-subunit complex (cellular component, GO:0019773)
- Pros28.1B (Proteasome subunit alpha type-7-1B): part of, ISS
- Pros28.1 (Proteasome subunit alpha type-7-1): part of, ISS

ribosome (cellular component, GO:0005840)
- RpS21: located in, ISS

rough endoplasmic reticulum (cellular component, GO:0005791)
- RpS21: located in, ISS

small-subunit processome (cellular component, GO:0032040)
- Mat89Ba: part of, ISS

synapse (cellular component, GO:0045202)
- hook: located in, ISS
- Fsn: located in, ISS

synaptic vesicle membrane (cellular component, GO:0030672)
- flower: located in, ISS
- wls: located in, ISS

tRNA-intron endonuclease complex (cellular component, GO:0000214)
- cbc (Protein CLP1 homolog): part of, ISS

transcription factor TFIID complex (cellular component, GO:0005669)
- Tbp: part of, ISS

transcription repressor complex (cellular component, GO:0017053)
- Nelf-E (Negative elongation factor E): part of, ISS PMID:11814692

2-oxoglutarate-dependent dioxygenase activity (molecular function, GO:0016706)
- GJ17031: enables, ISS

3',5'-cyclic-GMP phosphodiesterase activity (molecular function, GO:0047555)
- Pde6: enables, ISS

3'-5' exonuclease activity (molecular function, GO:0008408)
- WRNexo: enables, ISS

5'-3' DNA helicase activity (molecular function, GO:0043139)
- Dvir\GJ21636: enables, ISS

ABC-type guanine transporter activity (molecular function, GO:0008558)
- bw (Protein brown): enables, ISS

AMPylase activity (molecular function, GO:0070733)
- GJ12914: enables, ISS

ATP binding (molecular function, GO:0005524)
- GJ16649: enables, ISS

ATP hydrolysis activity (molecular function, GO:0016887)
- Ddx1: enables, ISS
- okr: enables, ISS

D-amino acid transmembrane transporter activity (molecular function, GO:0042943)
- NAAT1: enables, ISS

DNA binding (molecular function, GO:0003677)
- gl: enables, ISS PMID:7604032
- Ubx (Homeotic protein ultrabithorax): enables, TAS PMID:1673656
- Dvir\Ubx: enables, ISS
- kay: enables, ISS
- twi: enables, ISS

DNA helicase activity (molecular function, GO:0003678)
- GJ16649: enables, ISS

DNA-binding transcription factor activity (molecular function, GO:0003700)
- foxo: enables, ISS

DNA/RNA helicase activity (molecular function, GO:0033677)
- Ddx1: enables, ISS

GPI anchor binding (molecular function, GO:0034235)
- qvr: enables, ISS

GTPase activity (molecular function, GO:0003924)
- Ras85D: enables, ISS
- mEFG1 (Elongation factor G, mitochondrial): enables, ISS
- mRRF2 (Ribosome-releasing factor 2, mitochondrial): enables, ISS

L-tryptophan 2,3-dioxygenase activity (molecular function, GO:0004833)
- v (Tryptophan 2,3-dioxygenase): enables, ISS

RNA binding (molecular function, GO:0003723)
- Nelf-E: enables, ISS PMID:11814692

RNA helicase activity (molecular function, GO:0003724)
- Ddx1: enables, ISS

RNA polymerase III general transcription initiation factor activity (molecular function, GO:0000995)
- Tbp: enables, ISS

Wnt-protein binding (molecular function, GO:0017147)
- wls: enables, ISS

alcohol dehydrogenase (NAD+) activity (molecular function, GO:0004022)
- Adh1 (Alcohol dehydrogenase): enables, ISS

amino acid:sodium symporter activity (molecular function, GO:0005283)
- NAAT1: enables, ISS

carboxylic ester hydrolase activity (molecular function, GO:0052689)
- sws: enables, ISS

cholesterol-protein transferase activity (molecular function, GO:0140853)
- hh: enables, ISS

chromatin binding (molecular function, GO:0003682)
- Ddx1: enables, ISS
- msl-3: enables, ISS PMID:10908644
- caly: enables, ISS

chromatin insulator sequence binding (molecular function, GO:0043035)
- e(y)2: enables, ISS

cysteine-type deubiquitinase activity (molecular function, GO:0004843)
- caly: enables, ISS
- Usp36: enables, ISS

dol-P-Man:Man(5)GlcNAc(2)-PP-Dol alpha-1,3-mannosyltransferase activity (molecular function, GO:0052925)
- l(2)not: enables, ISS

endopeptidase activity (molecular function, GO:0004175)
- hh: enables, ISS

glutamate-gated receptor activity (molecular function, GO:0004970)
- Nmdar1: enables, ISS

heme binding (molecular function, GO:0020037)
- v: enables, ISS

heparin binding (molecular function, GO:0008201)
- iHog: enables, ISS

histone H3K36 demethylase activity (molecular function, GO:0051864)
- GJ17031: enables, ISS

histone H3K4me/H3K4me2/H3K4me3 demethylase activity (molecular function, GO:0034647)
- GJ17031: enables, ISS

histone H3R17 methyltransferase activity (molecular function, GO:0035642)
- Art4: enables, ISS

histone H3R2 methyltransferase activity (molecular function, GO:0070611)
- Art4: enables, ISS

histone H3R26 methyltransferase activity (molecular function, GO:0140903)
- Art4: enables, ISS

iron ion binding (molecular function, GO:0005506)
- GJ17031: enables, ISS

iron-sulfur cluster binding (molecular function, GO:0051536)
- Nubp1: enables, ISS

methylthioribulose 1-phosphate dehydratase activity (molecular function, GO:0046570)
- GJ19387 (Probable methylthioribulose-1-phosphate dehydratase): enables, ISS

microtubule binding (molecular function, GO:0008017)
- Jupiter: enables, ISS
- spas: enables, ISS
- hook: enables, ISS

microtubule severing ATPase activity (molecular function, GO:0008568)
- spas: enables, ISS

molecular_function (molecular function, GO:0003674)
- GJ19543: enables, ND
- GJ21397: enables, ND
- WDY: enables, ND
- Slh (Protein sly1 homolog): enables, ND
- cue: enables, ND
- GJ19011: enables, ND
- GJ17503: enables, ND
- GJ10153: enables, ND
- cbx: enables, ND
- clu: enables, ND

molybdopterin synthase activity (molecular function, GO:0030366)
- Mocs2B: contributes to, ISS

molybdopterin-synthase sulfurtransferase activity (molecular function, GO:0061604)
- Uba4: enables, ISS

neuropeptide hormone activity (molecular function, GO:0005184)
- Crz: enables, ISS

neutral L-amino acid transmembrane transporter activity (molecular function, GO:0015175)
- NAAT1: enables, ISS

nuclease activity (molecular function, GO:0004518)
- Ddx1: enables, ISS

phosphatidylcholine lysophospholipase A1 activity (molecular function, GO:0004622)
- sws: enables, ISS

poly(A) binding (molecular function, GO:0008143)
- Ddx1: enables, ISS

protein binding (molecular function, GO:0005515)
- Dvir\dUTPase: enables, IPI with UniProtKB:P52293 PMID:25283549

protein heterodimerization activity (molecular function, GO:0046982)
- twi: enables, ISS

protein homodimerization activity (molecular function, GO:0042803)
- iHog: enables, ISS
- twi: enables, ISS

protein serine/threonine phosphatase activity (molecular function, GO:0004722)
- fig (Protein phosphatase PTC7 homolog fig): enables, ISS

protein-arginine omega-N asymmetric methyltransferase activity (molecular function, GO:0035242)
- Art4: enables, ISS

Organism: Drosophila virilis
